Set: Bicarbonate:monoatomic Anion Antiporter Activity (GO:0140829)
Species: Homo sapiens
Database: Enrichr library GO Molecular Function 2026
Set type: genes annotated to a Gene Ontology molecular function
Resource: http://www.geneontology.org/

Genes (14):
- SLC26A1 (solute carrier family 26 member 1)
- SLC26A11 (solute carrier family 26 member 11)
- SLC26A2 (solute carrier family 26 member 2)
- SLC26A3 (solute carrier family 26 member 3)
- SLC26A4 (solute carrier family 26 member 4)
- SLC26A5 (solute carrier family 26 member 5)
- SLC26A6 (solute carrier family 26 member 6)
- SLC26A7 (solute carrier family 26 member 7)
- SLC26A8 (solute carrier family 26 member 8)
- SLC26A9 (solute carrier family 26 member 9)
- SLC4A1 (solute carrier family 4 member 1 (Diego blood group))
- SLC4A2 (solute carrier family 4 member 2)
- SLC4A3 (solute carrier family 4 member 3)
- SLC4A9 (solute carrier family 4 member 9)
